abnormal mammary gland stroma morphology
Mus musculus, Mouse Genome Informatics, Mammalian Phenotype annotations of single-gene genotypes

any structural anomaly of the complex non-epithelial mammary gland tissue composed of fibrous connective tissue extracellular matrix (ECM) proteins, and a wide variety of cell types, including inter- and intralobular fibroblasts, adipocytes, endothelial cells, and innate immune cells (both macrophages and mast cells); the mammary gland stroma is the support network for the epithelium, providing both nutrients and blood supply, and immune defenses, as well as physical structure to the gland; each of the different stromal cell types secrete instructive signals that are crucial for various aspects of the development and function of the epithelium

Identifier: MP:0014057
Synonyms: abnormal mammary stroma morphology
Parent terms: is a abnormal mammary gland morphology

Genes whose perturbation gives this phenotype (2):
- Akt1 (Akt serine/threonine kinase 1): Akt1<tm1.1Mjl>/Akt1<+> PMID:31194862
- Mirc19: Mirc19<tm1.1Kcho>/Mirc19<tm1.1Kcho> PMID:21057503
